Disease: intrahepatic cholestasis of pregnancy
Species: Drosophila melanogaster
Database: Alliance of Genome Resources disease annotations
Description: An intrahepatic cholestasis characterized by reversible cholestasis typically occurring in the second or third trimester of pregnancy, elevated serum aminotransferases and bile acid level and resolution of symptoms by 2 to 3 weeks after delivery.
Identifier: DOID:0070227
Synonyms: cholestasis of pregnancy; familial intrahepatic cholestasis of pregnancy; familial recurrent intrahepatic cholestasis of pregnancy; gravidic intrahepatic cholestasis; ICP; obstetric cholestasis
Parent terms: is a intrahepatic cholestasis; is a Pregnancy Complications
Child terms with annotated genes: intrahepatic cholestasis of pregnancy 1 (1); intrahepatic cholestasis of pregnancy 3 (4)
Evidence codes: IEA electronic annotation

Associated genes (1):
- HDAC3 (Histone deacetylase 3): marker via orthology, IEA based on HDAC3 (Hsa)

Further genes annotated to more specific terms (5):
ATP8B, CG10226, Mdr49, Mdr50, Mdr65
